Disease: epilepsy
Species: Homo sapiens
Database: Alliance of Genome Resources disease annotations
Description: A brain disease that is characterized by the occurrance of at least two unprovoked seizures resulting from a persistent epileptogenic abnormality of the brain that is able to spontaneously generate paroxysmal activity and typically manifested by sudden brief episodes of altered or diminished consciousness, involuntary movements, or convulsions.
Identifier: DOID:1826
Synonyms: aura; auras; awakening epilepsy; convulsions; cryptogenic epilepsies; cryptogenic epilepsy
Parent terms: is a brain disease
Child terms with annotated genes: Borjeson-Forssman-Lehmann syndrome (1); electroclinical syndrome (233); Baraitser-Winter syndrome (9); salt and pepper syndrome (1); Pitt-Hopkins syndrome (5); MEHMO syndrome (2); syndromic X-linked intellectual disability Hedera type (2); Christianson syndrome (1); autosomal dominant intellectual developmental disorder 60 with seizures (1); neurodevelopmental disorder with hypotonia, stereotypic hand movements, and impaired language (1); stress-induced childhood-onset neurodegeneration with variable ataxia and seizures (3); neurodevelopmental disorder with language delay and seizures (2); polyhydramnios, megalencephaly, and symptomatic epilepsy (1); neurodevelopmental disorder with hypotonia and speech delay (1); neurodevelopmental disorder with hypotonia, language delay, and skeletal defects with or without seizures (1); Halperin-Birk syndrome (2); neurodevelopmental disorder with seizures and gingival overgrowth (1); neurodevelopmental disorder with seizures, hypotonia, and variable spasticity (1); cerebellar atrophy, developmental delay, and seizures (1); cerebellar atrophy with seizures and variable developmental delay (1); neurodevelopmental disorder with ataxia and brain abnormalities (1); neurodevelopmental disorder with seizures and joint laxity (1); neurodevelopmental disorder with seizures, spastic tetraparesis, and vision impairment (1); microcephaly, epilepsy, and diabetes syndrome (2); autosomal recessive spinocerebellar ataxia 12 (1); developmental delay and seizures with or without movement abnormalities (1); microcephaly, growth deficiency, seizures, and brain malformations (1); complex cortical dysplasia with other brain malformations 15 (1); neurodevelopmental disorder with regression, abnormal movements, loss of speech, and seizures (3); intellectual developmental disorder with autistic features and language delay, with or without seizures (2); branched-chain keto acid dehydrogenase kinase deficiency (1); pyridoxamine 5'-phosphate oxidase deficiency (1); Kohlschutter-Tonz syndrome (19); KINSSHIP syndrome (1); visual epilepsy (44); status epilepticus (129); generalized epilepsy (54); focal epilepsy (76); Drug Resistant Epilepsy (1); Myoclonic Epilepsies (66); Glycosylphosphatidylinositol Deficiency (10); Febrile Seizures (19); early-onset epilepsy (4); Epilepsy, X-linked, with or without impaired intellectual development and dysmorphic features (1)
Further genes annotated only to more specific terms: 393
Evidence codes: IAGP association of genotype and phenotype; IDA direct assay; IEA electronic annotation; IEP expression pattern; IMP mutant phenotype

Associated genes (348):
- ABAT: implicated via orthology, IEA based on Abat (Rno)
- ABCB1: implicated via orthology, IEA based on Abcb1b (Rno) | marker via orthology, IEA based on Abcb1a (Rno) | implicated, IAGP PMID:12686700
- ABCC2: implicated via orthology, IEA based on Abcc2 (Rno)
- ABCC8: marker via orthology, IEA based on Abcc8 (Rno)
- ACHE: implicated, IDA PMID:7634486
- ACTB: marker via orthology, IEA based on Actb (Rno)
- ADAMTS1: marker via orthology, IEA based on Adamts1 (Rno)
- AIF1: marker via orthology, IEA based on Aif1 (Rno)
- ALAD: marker via orthology, IEA based on Alad (Rno)
- ALDH5A1: implicated via orthology, IEA based on Aldh5a1 (Mmu)
- ALDH7A1: implicated via orthology, IEA based on aldh7a1 (Dre)
- ANK2: implicated via orthology, IEA based on Ank2 (Dme)
- ANKH: marker via orthology, IEA based on Ankh (Rno)
- APAF1: implicated via orthology, IEA based on Apaf1 (Rno)
- APEX1: marker via orthology, IEA based on Apex1 (Rno)
- APP: implicated, IMP PMID:25879152
- ARC: marker via orthology, IEA based on Arc (Rno)
- ARHGEF25: implicated via orthology, IEA based on unc-73 (Cel)
- ARX: implicated via orthology, IEA based on arxa (Dre)
- ATP12A: implicated via orthology, IEA based on Atpα (Dme)
- ATP1A1: implicated via orthology, IEA based on Atpα (Dme)
- ATP1A2 (ATPase Na+/K+ transporting subunit alpha 2): implicated via orthology, IEA based on Atpα (Dme)
- ATP1A3: implicated, IAGP PMID:25656163 | implicated via orthology, IEA based on Atpα (Dme)
- ATP1A4: implicated via orthology, IEA based on Atpα (Dme)
- ATP1B1: implicated via orthology, IEA based on nrv2 (Dme)
- ATP1B2: implicated via orthology, IEA based on nrv2 (Dme)
- ATP1B3 (ATPase Na+/K+ transporting subunit beta 3): implicated via orthology, IEA based on nrv2 (Dme)
- ATP1B4: implicated via orthology, IEA based on nrv2 (Dme)
- ATP4A: implicated via orthology, IEA based on Atpα (Dme)
- ATP4B: implicated via orthology, IEA based on nrv2 (Dme)
- ATP6V0C: implicated via orthology, IEA based on VMA3 (Sce)
- ATP6V1B1: implicated via orthology, IEA based on Vha55 (Dme)
- ATP6V1B2: implicated via orthology, IEA based on Atp6v1b2 (Mmu), Vha55 (Dme)
- AVP: implicated via orthology, IEA based on Avp (Rno)
- AZGP1: marker via orthology, IEA based on Azgp1 (Rno)
- BAD: marker via orthology, IEA based on Bad (Rno)
- BAG3: marker via orthology, IEA based on Bag3 (Rno)
- BCHE: implicated, IDA PMID:7634486
- BCL2L2: marker via orthology, IEA based on Bcl2l2 (Rno)
- BDKRB1: implicated via orthology, IEA based on Bdkrb1 (Rno)
- BDKRB2: implicated via orthology, IEA based on Bdkrb2 (Rno)
- BDNF: implicated via orthology, IEA based on Bdnf (Rno)
- BECN1: marker via orthology, IEA based on Becn1 (Rno)
- BEX3: marker via orthology, IEA based on Bex3 (Rno)
- BID: marker via orthology, IEA based on Bid (Rno)
- BMP4: marker, IEP PMID:22752548 | marker via orthology, IEA based on Bmp4 (Rno)
- BRD1: marker via orthology, IEA based on Brd1 (Rno)
- BSN: implicated via orthology, IEA based on Bsn (Mmu)
- C1QA: implicated via orthology, IEA based on C1qa (Mmu)
- C7: implicated via orthology, IEA based on C7 (Rno)
- CACNA1A: implicated via orthology, IEA based on cac (Dme)
- CACNA1B: implicated via orthology, IEA based on cac (Dme) | implicated, IAGP
- CACNA1D: marker via orthology, IEA based on Cacna1d (Rno)
- CACNA1E: implicated via orthology, IEA based on cac (Dme)
- CACNA2D2: implicated via orthology, IEA based on Cacna2d2 (Mmu)
- CAMK2D (calcium/calmodulin dependent protein kinase II delta): implicated via orthology, IEA based on Camk2d (Rno)
- CAPN1: marker via orthology, IEA based on Capn1 (Rno)
- CARD16: implicated via orthology, IEA based on Casp1 (Rno)
- CASP1: implicated via orthology, IEA based on Casp1 (Rno)
- CASP12: marker via orthology, IEA based on Casp12 (Rno)
- CASP8: implicated via orthology, IEA based on Casp8 (Rno)
- CCL5: marker via orthology, IEA based on Ccl5 (Rno)
- CCNB1 (cyclin B1): marker via orthology, IEA based on Ccnb1 (Rno)
- CCND1: marker via orthology, IEA based on Ccnd1 (Rno)
- CCR5: implicated via orthology, IEA based on Ccr5 (Rno)
- CDK5: implicated via orthology, IEA based on cdk-5 (Cel)
- CDK5R1: implicated via orthology, IEA based on cdka-1 (Cel)
- CDK5R2: implicated via orthology, IEA based on cdka-1 (Cel)
- CDYL: implicated via orthology, IEA based on Cdyl (Mmu)
- CELF2: implicated via orthology, IEA based on celf2 (Dre)
- CHD2: implicated via orthology, IEA based on chd2 (Dre)
- CHKA: implicated via orthology, IEA based on CKI1 (Sce) | implicated, IAGP
- CHKB: implicated via orthology, IEA based on CKI1 (Sce)
- CHL1: implicated via orthology, IEA based on Nrg (Dme)
- CHRNA3 (cholinergic receptor nicotinic alpha 3 subunit): implicated via orthology, IEA based on Chrna3 (Rno)
- CIT: implicated via orthology, IEA based on Cit (Rno)
- CNTNAP2: implicated via orthology, IEA based on Cntnap2 (Rno)
- COX7A1: implicated via orthology, IEA based on COX7A (Dme)
- COX7A2: implicated via orthology, IEA based on COX7A (Dme)
- COX7A2L: implicated via orthology, IEA based on COX7A (Dme)
- COX7A2P2: implicated via orthology, IEA based on COX7A (Dme)
- CSTB: marker via orthology, IEA based on Cstb (Rno)
- DCX: implicated via orthology, IEA based on Dcx (Rno)
- DDIT3: marker via orthology, IEA based on Ddit3 (Rno)
- DEPDC5: implicated via orthology, IEA based on depdc5 (Dre)
- DHX9: implicated via orthology, IEA based on mle (Dme)
- DKK1: implicated via orthology, IEA based on Dkk1 (Rno)
- DMD (dystrophin): marker via orthology, IEA based on Dmd (Rno)
- DRD2 (dopamine receptor D2): implicated, IAGP PMID:23238469
- DUSP1: marker via orthology, IEA based on Dusp1 (Rno)
- DUSP6: marker via orthology, IEA based on Dusp6 (Rno)
- DYNC1H1: implicated via orthology, IEA based on dhc-1 (Cel)
- EEF1A1: implicated via orthology, IEA based on TEF2 (Sce)
- EEF1A1P5: implicated via orthology, IEA based on TEF2 (Sce)
- EEF1A2: implicated via orthology, IEA based on TEF2 (Sce), eef1a2 (Dre)
- EGR1: marker via orthology, IEA based on Egr1 (Rno)
- EML1: implicated via orthology, IEA based on Eml1 (Rno)
- ENDOG: marker via orthology, IEA based on Endog (Rno)
- ENO2 (enolase 2): marker via orthology, IEA based on Eno2 (Rno)
- EPO: implicated via orthology, IEA based on Epo (Rno)
- ERBB4: marker via orthology, IEA based on Erbb4 (Rno)
- ETNK1: implicated via orthology, IEA based on CKI1 (Sce), eas (Dme)
- ETNK2: implicated via orthology, IEA based on CKI1 (Sce), eas (Dme)
- FAS: marker via orthology, IEA based on Fas (Rno)
- FCGR2A: implicated, IAGP PMID:17596285
- FCGR3A: implicated, IAGP PMID:17596285
- FGFR1: marker via orthology, IEA based on Fgfr1 (Rno)
- FLNA: marker, IEP PMID:18596546
- FOS: marker via orthology, IEA based on Fos (Rno)
- FOSL1 (FOS like 1, AP-1 transcription factor subunit): marker via orthology, IEA based on Fosl1 (Rno)
- GABBR1: implicated via orthology, IEA based on Gabbr1 (Rno)
- GABRB1: implicated via orthology, IEA based on unc-49 (Cel)
- GABRB3: implicated via orthology, IEA based on gabrb3 (Dre)
- GABRD: implicated via orthology, IEA based on unc-49 (Cel)
- GABRG2: implicated via orthology, IEA based on gabrg2 (Dre)
- GABRP: implicated via orthology, IEA based on unc-49 (Cel)
- GABRR1: implicated via orthology, IEA based on unc-49 (Cel)
- GABRR2: implicated via orthology, IEA based on unc-49 (Cel)
- GABRR3: implicated via orthology, IEA based on unc-49 (Cel)
- GAD1: implicated via orthology, IEA based on gad1b (Dre), unc-25 (Cel) | marker via orthology, IEA based on Gad1 (Rno)
- GAD2: implicated via orthology, IEA based on Gad2 (Mmu), unc-25 (Cel) | marker via orthology, IEA based on Gad2 (Rno)
- GAP43: marker via orthology, IEA based on Gap43 (Rno)
- GAPDH: marker via orthology, IEA based on Gapdh (Rno)
- GDNF: implicated, IDA PMID:19162016
- GJA1 (gap junction protein alpha 1): marker via orthology, IEA based on Gja1 (Rno)
- GJB6: marker via orthology, IEA based on Gjb6 (Rno)
- GLUD1: marker via orthology, IEA based on Glud1 (Rno)
- GLUD2: marker via orthology, IEA based on Glud1 (Rno)
- GLUL: implicated via orthology, IEA based on Glul (Rno)
- GOT1: marker via orthology, IEA based on Got1 (Rno)
- GOT2: marker via orthology, IEA based on Got2 (Rno)
- GRIA1: implicated, IDA PMID:16142284 | marker via orthology, IEA based on Gria1 (Rno)
- GRIK5: implicated via orthology, IEA based on Grik5 (Rno)
- GRIN1: implicated via orthology, IEA based on grin1b (Dre)
- GRIN2A: implicated via orthology, IEA based on Nmdar2 (Dme)
- GRIN2B: implicated via orthology, IEA based on Nmdar2 (Dme) | marker via orthology, IEA based on Grin2b (Rno)
- GRIN2C: implicated via orthology, IEA based on Nmdar2 (Dme)
- GRIN2D: implicated via orthology, IEA based on Nmdar2 (Dme)
- GRM8: implicated via orthology, IEA based on Grm8 (Rno)
- GSTP1: marker via orthology, IEA based on Gstp1 (Rno)
- HCN1: marker via orthology, IEA based on Hcn1 (Rno)
- HCN2: marker via orthology, IEA based on Hcn2 (Rno)
- HDAC2 (histone deacetylase 2): marker via orthology, IEA based on Hdac2 (Rno)
- HES1: implicated via orthology, IEA based on Hes1 (Rno)
- HRH3: implicated via orthology, IEA based on Hrh3 (Rno)
- HSPA5: marker via orthology, IEA based on Hspa5 (Rno)
- IFNG: marker via orthology, IEA based on Ifng (Rno)
- IL1B: marker via orthology, IEA based on Il1b (Rno)
- IL1RN: implicated, IDA PMID:16393156
- IL6: marker via orthology, IEA based on Il6 (Rno)
- IL6R: marker via orthology, IEA based on Il6r (Rno)
- IL6ST: marker via orthology, IEA based on Il6st (Rno)
- ITGA3 (integrin subunit alpha 3): implicated via orthology, IEA based on ina-1 (Cel)
- ITGA6: implicated via orthology, IEA based on ina-1 (Cel)
- ITGA7 (integrin subunit alpha 7): implicated via orthology, IEA based on ina-1 (Cel)
- KALRN: implicated via orthology, IEA based on unc-73 (Cel)
- KCNA1 (potassium voltage-gated channel subfamily A member 1): implicated via orthology, IEA based on Kcna1 (Mmu), Sh (Dme)
- KCNA10: implicated via orthology, IEA based on Sh (Dme)
- KCNA2: implicated via orthology, IEA based on Sh (Dme)
- KCNA3: implicated via orthology, IEA based on Sh (Dme)
- KCNA4: implicated via orthology, IEA based on Sh (Dme)
- KCNA5: implicated via orthology, IEA based on Sh (Dme)
- KCNA6: implicated via orthology, IEA based on Sh (Dme)
- KCNA7: implicated via orthology, IEA based on Sh (Dme)
- KCNB1: implicated, IAGP PMID:32954514
- KCNH1: implicated via orthology, IEA based on eag (Dme)
- KCNH2: implicated via orthology, IEA based on sei (Dme)
- KCNH5: implicated via orthology, IEA based on eag (Dme)
- KCNH6: implicated via orthology, IEA based on sei (Dme)
- KCNH7: implicated via orthology, IEA based on sei (Dme)
- KCNJ11: marker via orthology, IEA based on Kcnj11 (Rno)
- KCNK18: implicated via orthology, IEA based on sand (Dme)
- KCNT1: implicated via orthology, IEA based on SLO2 (Dme)
- KCNT2: implicated via orthology, IEA based on SLO2 (Dme)
- KIF4A (kinesin family member 4A): implicated via orthology, IEA based on Klp3A (Dme)
- KIF4B: implicated via orthology, IEA based on Klp3A (Dme)
- L1CAM: implicated via orthology, IEA based on Nrg (Dme)
- LGI1: implicated via orthology, IEA based on Lgi1 (Rno)
- LRP1: implicated via orthology, IEA based on LRP1 (Dme)
- LRP1B: implicated via orthology, IEA based on LRP1 (Dme)
- MAP1B: marker via orthology, IEA based on Map1b (Rno)
- MAP3K5: marker via orthology, IEA based on Map3k5 (Rno)
- MAP4K4: implicated via orthology, IEA based on mig-15 (Cel)
- MAPT: implicated via orthology, IEA based on Mapt (Rno)
- MARCKS: marker via orthology, IEA based on Marcks (Rno)
- MARCKSL1 (MARCKS like 1): marker via orthology, IEA based on Marcksl1 (Rno)
- MBD1: marker via orthology, IEA based on Mbd1 (Rno)
- MBD2: marker via orthology, IEA based on Mbd2 (Rno)
- MBD3: marker via orthology, IEA based on Mbd3 (Rno)
- MECP2: marker via orthology, IEA based on Mecp2 (Rno)
- MIB1: implicated via orthology, IEA based on mib1 (Dre)
- MIF: implicated via orthology, IEA based on Mif (Rno)
- MINK1: implicated via orthology, IEA based on mig-15 (Cel)
- MIR125A: implicated via orthology, IEA based on Mir125a (Rno)
- MIR494: implicated via orthology, IEA based on Mir494 (Rno)
- MMP9: marker, IEP PMID:23182966; IEP PMID:17529876; IEP PMID:22459050
- MRPS12: implicated via orthology, IEA based on tko (Dme)
- MSH2: marker via orthology, IEA based on Msh2 (Rno)
- MT-CYB: marker via orthology, IEA based on Mt-cyb (Rno)
- MT-ND6: implicated, IAGP PMID:20019223
- MT3: marker via orthology, IEA based on Mt3 (Rno)
- NDE1: implicated via orthology, IEA based on nud-2 (Cel)
- NDEL1: implicated via orthology, IEA based on nud-2 (Cel)
- NEURL1: marker via orthology, IEA based on Neurl1 (Rno)
- NF2: marker via orthology, IEA based on Nf2 (Rno)
- NFASC: implicated via orthology, IEA based on Nrg (Dme)
- NFE2L2: implicated via orthology, IEA based on Nfe2l2 (Rno)
- NGFR: marker via orthology, IEA based on Ngfr (Rno)
- NOS1: implicated via orthology, IEA based on Nos (Dme)
- NOS2: implicated via orthology, IEA based on Nos (Dme), Nos2 (Mmu)
- NOS3: implicated via orthology, IEA based on Nos (Dme)
- NPY: marker via orthology, IEA based on Npy (Rno)
- NPY1R: marker via orthology, IEA based on Npy1r (Rno)
- NPY5R: implicated via orthology, IEA based on Npy5r (Rno) | implicated, IAGP PMID:18828811
- NQO1: marker via orthology, IEA based on Nqo1 (Rno)
- NR1I2: marker via orthology, IEA based on Nr1i2 (Rno)
- NR3C1: marker via orthology, IEA based on Nr3c1 (Rno)
- NR4A2: marker via orthology, IEA based on Nr4a2 (Rno)
- NRCAM: implicated via orthology, IEA based on Nrg (Dme)
- NRG1: marker via orthology, IEA based on Nrg1 (Rno)
- NRGN: marker via orthology, IEA based on Nrgn (Rno)
- NSF: implicated via orthology, IEA based on comt (Dme)
- NTRK2 (neurotrophic receptor tyrosine kinase 2): implicated via orthology, IEA based on Ntrk2 (Rno)
- NUDC: implicated via orthology, IEA based on nud-1 (Cel)
- NUS1: implicated via orthology, IEA based on Tango14 (Dme)
- PAWR: marker via orthology, IEA based on Pawr (Rno)
- PCSK1: marker via orthology, IEA based on Pcsk1 (Rno)
- PDE4A: marker via orthology, IEA based on Pde4a (Rno)
- PDYN: marker via orthology, IEA based on Pdyn (Rno)
- PENK: marker via orthology, IEA based on Penk (Rno)
- PGF: marker, IEP PMID:22160787
- PLD1: marker via orthology, IEA based on Pld1 (Rno)
- PLD2: marker via orthology, IEA based on Pld2 (Rno)
- PLP1 (proteolipid protein 1): implicated via orthology, IEA based on Plp1 (Rno)
- PNPO: implicated via orthology, IEA based on pnpo (Dre)
- POLG: implicated, IAGP PMID:18238797
- PPIA: implicated via orthology, IEA based on Ppia (Rno)
- PRICKLE1: marker via orthology, IEA based on Prickle1 (Rno) | implicated via orthology, IEA based on pk (Dme)
- PRICKLE2: implicated via orthology, IEA based on pk (Dme)
- PRKG1: implicated via orthology, IEA based on for (Dme)
- PTGS2: marker via orthology, IEA based on Ptgs2 (Rno)
- PTN: marker via orthology, IEA based on Ptn (Rno)
- PTPRZ1: marker via orthology, IEA based on Ptprz1 (Rno)
- RAB3A: implicated via orthology, IEA based on rab-3 (Cel)
- RAB3B: implicated via orthology, IEA based on rab-3 (Cel)
- RAB3C: implicated via orthology, IEA based on rab-3 (Cel)
- RAB3D: implicated via orthology, IEA based on rab-3 (Cel)
- RAC2: implicated via orthology, IEA based on ced-10 (Cel)
- RASGRF1: marker via orthology, IEA based on Rasgrf1 (Rno)
- REG3A: marker via orthology, IEA based on Reg3b (Rno)
- REG3G (regenerating family member 3 gamma): marker via orthology, IEA based on Reg3b (Rno)
- RELA: marker via orthology, IEA based on Rela (Rno)
- RGS10: marker via orthology, IEA based on Rgs10 (Rno)
- RGS4: implicated via orthology, IEA based on Rgs4 (Rno)
- RGS7: marker via orthology, IEA based on Rgs7 (Rno)
- RGS8: marker via orthology, IEA based on Rgs8 (Rno)
- RHOG: implicated via orthology, IEA based on mig-2 (Cel)
- RIPK1: implicated via orthology, IEA based on Ripk1 (Rno)
- RRM1: marker via orthology, IEA based on Rrm1 (Rno)
- RTN4: marker via orthology, IEA based on Rtn4 (Rno)
- S100B: marker via orthology, IEA based on S100b (Rno)
- SBF1: implicated via orthology, IEA based on Sbf (Dme)
- SBF2: implicated via orthology, IEA based on Sbf (Dme)
- SCAMP5: implicated via orthology, IEA based on Scamp5 (Mmu)
- SCN10A: implicated via orthology, IEA based on para (Dme)
- SCN11A: implicated via orthology, IEA based on para (Dme)
- SCN1A (sodium voltage-gated channel alpha subunit 1): implicated via orthology, IEA based on Scn1a (Rno); IEA based on Scn1a (Rno), para (Dme), scn1lab (Dre)
- SCN2A: implicated via orthology, IEA based on Scn2a (Rno), para (Dme), scn1lab (Dre)
- SCN2B: implicated via orthology, IEA based on Scn2b (Rno)
- SCN3A (sodium voltage-gated channel alpha subunit 3): implicated via orthology, IEA based on para (Dme), scn1lab (Dre)
- SCN4A: implicated via orthology, IEA based on para (Dme)
- SCN5A: implicated via orthology, IEA based on para (Dme)
- SCN7A: implicated via orthology, IEA based on para (Dme)
- SCN8A: implicated via orthology, IEA based on Scn8a (Mmu), para (Dme)
- SCN9A: implicated via orthology, IEA based on para (Dme)
- SIRT1: marker, IEP PMID:23644113 | marker via orthology, IEA based on Sirt1 (Rno)
- SLC12A1: implicated via orthology, IEA based on Ncc69 (Dme)
- SLC12A2: implicated via orthology, IEA based on Ncc69 (Dme), Slc12a2 (Rno)
- SLC12A3: implicated via orthology, IEA based on Ncc69 (Dme)
- SLC12A4: implicated via orthology, IEA based on kcc (Dme)
- SLC12A5: implicated via orthology, IEA based on Slc12a5 (Mmu), kcc (Dme)
- SLC12A6: implicated via orthology, IEA based on kcc (Dme)
- SLC12A7: implicated via orthology, IEA based on kcc (Dme)
- SLC13A1: implicated via orthology, IEA based on Indy (Dme)
- SLC13A2: implicated via orthology, IEA based on Indy (Dme)
- SLC13A3: implicated via orthology, IEA based on Indy (Dme)
- SLC13A4: implicated via orthology, IEA based on Indy (Dme)
- SLC13A5 (solute carrier family 13 member 5): implicated via orthology, IEA based on Indy (Dme)
- SLC1A1: implicated via orthology, IEA based on Eaat1 (Dme)
- SLC1A3: implicated via orthology, IEA based on Eaat1 (Dme)
- SLC1A4: implicated via orthology, IEA based on Eaat1 (Dme)
- SLC1A5: implicated via orthology, IEA based on Eaat1 (Dme)
- SLC1A6: implicated via orthology, IEA based on Eaat1 (Dme)
- SLC1A7 (solute carrier family 1 member 7): implicated via orthology, IEA based on Eaat1 (Dme)
- SLC24A3: implicated via orthology, IEA based on zyd (Dme)
- SLC24A4: implicated via orthology, IEA based on zyd (Dme)
- SLC25A4: implicated via orthology, IEA based on sesB (Dme)
- SLC25A5: implicated via orthology, IEA based on sesB (Dme)
- SLC25A6 (solute carrier family 25 member 6): implicated via orthology, IEA based on sesB (Dme)
- SLC38A1: marker via orthology, IEA based on Slc38a1 (Rno)
- SLC38A2: marker via orthology, IEA based on Slc38a2 (Rno)
- SLC38A3: marker via orthology, IEA based on Slc38a3 (Rno)
- SLC6A1: marker via orthology, IEA based on Slc6a1 (Rno)
- SLC6A11: marker via orthology, IEA based on Slc6a11 (Rno)
- SLCO5A1: implicated via orthology, IEA based on Oatp30B (Dme)
- SMO: marker via orthology, IEA based on Smo (Rno)
- SNAP23: implicated via orthology, IEA based on Snap25 (Dme)
- SNAP25: implicated via orthology, IEA based on Snap25 (Dme)
- SPP1: implicated via orthology, IEA based on Spp1 (Rno)
- SREBF2: marker via orthology, IEA based on Srebf2 (Rno)
- STRADA: implicated via orthology, IEA based on strada (Dre)
- STX1B: implicated via orthology, IEA based on stx1b (Dre)
- STXBP1: implicated via orthology, IEA based on stxbp1b (Dre)
- SV2A: implicated via orthology, IEA based on Sv2a (Rno), sv2a (Dre)
- SYN2: implicated via orthology, IEA based on Syn2 (Mmu)
- SYT1 (synaptotagmin 1): marker via orthology, IEA based on Syt1 (Rno)
- SYT10: marker via orthology, IEA based on Syt10 (Rno)
- SYT4: marker via orthology, IEA based on Syt4 (Rno)
- TACR3: marker via orthology, IEA based on Tacr3 (Rno)
- TBC1D24: implicated, IAGP PMID:20797691; IAGP PMID:25769375; IAGP
- TBX1: implicated, IAGP PMID:32110744
- TH: marker via orthology, IEA based on Th (Rno)
- TMTC3: implicated via orthology, IEA based on Tmtc3 (Dme)
- TNF: implicated, IDA PMID:23333565 | marker via orthology, IEA based on Tnf (Rno)
- TNFRSF1A (TNF receptor superfamily member 1A): marker via orthology, IEA based on Tnfrsf1a (Rno)
- TNFRSF1B: marker via orthology, IEA based on Tnfrsf1b (Rno)
- TNIK: implicated via orthology, IEA based on mig-15 (Cel)
- TOP1: implicated via orthology, IEA based on Top1 (Dme)
- TOP1MT: implicated via orthology, IEA based on Top1 (Dme)
- TPH2: marker via orthology, IEA based on Tph2 (Rno)
- TRIO: implicated via orthology, IEA based on unc-73 (Cel)
- UBE3A: implicated via orthology, IEA based on Ube3a (Dme)
- UNC13A: implicated via orthology, IEA based on unc-13 (Dme)
- UNC13B: implicated via orthology, IEA based on unc-13 (Dme)
- UNC13C: implicated via orthology, IEA based on unc-13 (Dme)
- UQCRFS1: marker via orthology, IEA based on Uqcrfs1 (Rno)
- UQCRFS1P1: marker via orthology, IEA based on Uqcrfs1 (Rno)
- VDAC1: implicated via orthology, IEA based on Vdac1 (Rno)
- VDAC2: implicated via orthology, IEA based on Vdac2 (Rno)
- VIP: marker via orthology, IEA based on Vip (Rno)
- VTN: marker via orthology, IEA based on Vtn (Rno)
- WFS1: marker via orthology, IEA based on Wfs1 (Rno)
- WNT2: marker via orthology, IEA based on Wnt2 (Rno)
- WWOX (WW domain containing oxidoreductase): implicated via orthology, IEA based on Wwox (Rno)
- XRCC1: marker via orthology, IEA based on Xrcc1 (Rno)
- YWHAB: implicated via orthology, IEA based on Ywhab (Rno)
- YWHAZ: marker via orthology, IEA based on Ywhaz (Rno)
- ZC4H2: implicated via orthology, IEA based on zc4h2 (Dre)

Associated genes: implicated, IAGP (51):
AGO1, ALG14, ARFGEF1, ARNT2, ATN1, ATP6V0A1, BRAT1, C18orf32, CCDC88A, CLCN3, CPSF3, DHPS, DIAPH1, DLL1, EMC10, EXOC7, EXOC8, EXT2, GRIK2, GRM7, HECTD4, LNPK, MED11, MTHFS, MTOR,
NACC1, NARS1, NBEA, NCDN, NRROS, NSRP1, OTUD7A, PHF21A, PI4K2A, PIGA, PIGH, PIGM, PIGU, PPFIBP1, PTPN23, PUM1, QARS1, SHQ1, SLC31A1, SNIP1, SPTAN1, TRAPPC4, TSC1, TSC2, VPS50,
WASF1
